Organism: Danio rerio
Source: FishEnrichr library GO Biological Process GeneRIF Predicted zscore
Set type: genes predicted for the term from their co-expression with genes already linked to it

Genes (61):
- aicda (activation induced cytidine deaminase)
- cap1 (cyclase associated actin cytoskeleton regulatory protein 1)
- casp8 (caspase 8, apoptosis-related cysteine peptidase)
- cd180 (CD180 molecule)
- cebpa (CCAAT enhancer binding protein alpha)
- cldnb (claudin b)
- csf3a (colony stimulating factor 3 (granulocyte) a)
- cxcl8a (C-X-C motif chemokine ligand 8a)
- cxcl8b.1 (C-X-C motif chemokine ligand 8b, tandem duplicate 1)
- cxcr4b (C-X-C motif chemokine receptor 4b)
- cybb (cytochrome b-245 beta chain)
- ddit3 (DNA damage inducible transcript 3)
- elovl5 (ELOVL fatty acid elongase 5)
- enpp1 (ectonucleotide pyrophosphatase/phosphodiesterase 1)
- fgf23 (fibroblast growth factor 23)
- fosl2 (FOS like 2, AP-1 transcription factor subunit)
- gadd45aa (growth arrest and DNA damage inducible alpha a)
- gpr132b (G protein-coupled receptor 132b)
- grna (granulin a)
- havcr1 (hepatitis A virus cellular receptor 1)
- hmox1a (heme oxygenase 1a)
- ifi30a (IFI30 lysosomal thiol reductase a)
- ifng1r (interferon gamma related)
- il1b (interleukin 1, beta)
- il4 (interleukin 4)
- il6 (interleukin 6 (interferon, beta 2))
- inpp5d (inositol polyphosphate-5-phosphatase D)
- kdm7aa (lysine demethylase 7A a)
- klf2b (KLF transcription factor 2b)
- lhcgr (luteinizing hormone/choriogonadotropin receptor)
- ly86 (lymphocyte antigen 86)
- lyn (LYN proto-oncogene, Src family tyrosine kinase)
- m17 (IL-6 subfamily cytokine M17)
- m6pr (mannose-6-phosphate receptor (cation dependent))
- mafba (MAF bZIP transcription factor Ba)
- mmp13a.1 (matrix metallopeptidase 13a, tandem duplicate 1)
- mmp25b (matrix metallopeptidase 25b)
- mmp9 (matrix metallopeptidase 9)
- mpeg1.1 (macrophage expressed 1, tandem duplicate 1)
- mpx (myeloid-specific peroxidase)
- nfkb1 (nuclear factor of kappa light polypeptide gene enhancer in B-cells 1)
- pitpnaa (phosphatidylinositol transfer protein, alpha a)
- pmaip1 (phorbol-12-myristate-13-acetate-induced protein 1)
- prdm1a (PR domain containing 1a, with ZNF domain)
- pth4 (parathyroid hormone 4)
- ptpn6 (protein tyrosine phosphatase non-receptor type 6)
- rbp7a (retinol binding protein 7a, cellular)
- rgs2 (regulator of G protein signaling 2)
- scinlb (scinderin like b)
- slc7a7 (solute carrier family 7 member 7)
- spi1b (Spi-1 proto-oncogene b)
- sting1 (stimulator of interferon response cGAMP interactor 1)
- tfpi2 (tissue factor pathway inhibitor 2)
- tlr5a (toll-like receptor 5a)
- tlr5b (toll-like receptor 5b)
- tnfa (tumor necrosis factor a (TNF superfamily, member 2))
- tnfb (tumor necrosis factor b (TNF superfamily, member 2))
- tnfrsf1a (tumor necrosis factor receptor superfamily, member 1a)
- trpv1 (transient receptor potential cation channel, subfamily V, member 1)
- tspan36 (tetraspanin 36)
- wasb (WASP actin nucleation promoting factor b)

Set: regulation of leukocyte migration (GO:0002685)
